Organism: Homo sapiens
Source: miEAA, Cellular miRNAome Highly expressed mature

microRNAs (6):
- hsa-let-7b-5p
- hsa-let-7a-5p
- hsa-let-7e-5p
- hsa-miR-202-5p
- hsa-let-7f-5p
- hsa-miR-320a-3p

microRNA set: Highly expressed in Corona radiata
